# protein maturation

Organism: Rattus norvegicus
Source: Gene Ontology annotations
Aspect: biological process
Further genes annotated only to more specific terms: 440
Evidence codes: IBA biological aspect of ancestor; IEA electronic annotation; ISO sequence orthology; ISS sequence or structural similarity

Any process leading to the attainment of the full functional capacity of a protein.

Genes annotated directly (12):
- Aasdhppt (aminoadipate-semialdehyde dehydrogenase-phosphopantetheinyl transferase): involved in, ISS; IBA; IEA; ISO
- Ciao1 (cytosolic iron-sulfur assembly component 1): involved in, ISS; IEA; ISO
- Ciao2b (cytosolic iron-sulfur assembly component 2B): involved in, IEA; IBA; ISO
- Dnajb11 (DnaJ heat shock protein family (Hsp40) member B11): involved in, ISS; IBA; IEA; ISO
- Gzmb (granzyme B): involved in, IBA; ISO
- Gzmk (granzyme K): involved in, ISS; IBA; ISO
- Isca2 (iron-sulfur cluster assembly 2): involved in, IBA; ISO
- Lmf1 (lipase maturation factor 1): acts upstream of or within, ISO | involved in, IEA
- LOC102553861 (granzyme-like protein 1-like): involved in, IBA; ISO
- Mms19 (MMS19 cytosolic iron-sulfur assembly component): involved in, IEA; IBA; ISO
- Sec11a (SEC11 homolog A, signal peptidase complex subunit): involved in, IEA; ISS; IBA; ISO
- Sec11c (SEC11 homolog C, signal peptidase complex subunit): involved in, IEA; ISS; IBA; ISO

Genes annotated directly: involved in, IEA (4):
- Immp1l (inner mitochondrial membrane peptidase subunit 1)
- Bola2 (bolA family member 2)
- Bola2l2 (bolA family member 2 like 2)
- Immp2l (inner mitochondrial membrane peptidase subunit 2)

Genes annotated directly: involved in, IBA (32):
- Prss59 (protease, serine 59)
- Cfd (complement factor D)
- Klk13 (kallikrein related-peptidase 13)
- Mcpt8 (mast cell protease 8)
- LOC120094797 (mitochondrial intermembrane space import and assembly protein 40-like)
- Gzmm (granzyme M)
- Klk12 (kallikrein related-peptidase 12)
- Gzmfl1 (Granzyme F like 1)
- Klk9 (kallikrein related-peptidase 9)
- Klk5 (kallikrein related-peptidase 5)
- Bola3 (bolA family member 3)
- Ctsg (cathepsin G)
- Txnl4a (thioredoxin-like 4A)
- Naa12 (N(alpha)-acetyltransferase 12, NatA catalytic subunit)
- Atox1 (antioxidant 1 copper chaperone)
- Prph2 (peripherin 2)
- Prss51 (serine protease 51)
- Prss58 (serine protease 58)
- Mcpt4 (mast cell protease 4)
- Prss57 (serine protease 57)
- Mcpt1 (mast cell protease 1)
- Klk6 (kallikrein related-peptidase 6)
- Klk11 (kallikrein related-peptidase 11)
- Klk15 (kallikrein-related peptidase 15)
- Mcpt10 (mast cell protease 10)
- Naa11 (N(alpha)-acetyltransferase 11, NatA catalytic subunit)
- Klk8 (kallikrein related-peptidase 8)
- Gzmf (granzyme F)
- Cma1 (chymase 1)
- Chchd4 (coiled-coil-helix-coiled-coil-helix domain containing 4)
- Vch (chymase)
- Mcpt1l1 (mast cell protease 1-like 1)

Genes annotated directly: involved in, IEA; ISO (26):
- Prdm16 (PR/SET domain 16)
- Mbtps2 (membrane-bound transcription factor peptidase, site 2)
- Duoxa2 (dual oxidase maturation factor 2)
- Naa15 (N(alpha)-acetyltransferase 15, NatA auxiliary subunit)
- Rhbdf2 (rhomboid 5 homolog 2)
- Dhps (deoxyhypusine synthase)
- Afg3l2 (AFG3 like matrix AAA peptidase subunit 2)
- Metap1 (methionyl aminopeptidase 1)
- Naa16 (N(alpha)-acetyltransferase 16, NatA auxiliary subunit)
- Calr (calreticulin)
- Lto1 (LTO1 maturation factor of ABCE1)
- Zdhhc20 (zDHHC palmitoyltransferase 20)
- Galnt2 (polypeptide N-acetylgalactosaminyltransferase 2)
- Casp9 (caspase 9)
- Ciao2a (cytosolic iron-sulfur assembly component 2A)
- Ftmt (ferritin mitochondrial)
- Tspan14 (tetraspanin 14)
- Casp7 (caspase 7)
- Casp8 (caspase 8)
- Zmpste24 (zinc metallopeptidase STE24)
- Hsp90aa1 (heat shock protein 90 alpha family class A member 1)
- Casp3 (caspase 3)
- Hhat (hedgehog acyltransferase)
- Tspan15 (tetraspanin 15)
- Tspan5 (tetraspanin 5)
- Glrx5 (glutaredoxin 5)

Genes annotated directly: involved in, ISO (26):
- C1s (complement C1s)
- C2 (complement C2)
- Casp1 (caspase 1)
- Casp4 (caspase 4)
- Cdc37 (cell division cycle 37, HSP90 cochaperone)
- Cfb (complement factor B)
- Cisd3 (CDGSH iron sulfur domain 3)
- Cln5 (CLN5 lysosomal BMP synthase)
- Cox19 (cytochrome c oxidase assembly factor COX19)
- Furin (furin (paired basic amino acid cleaving enzyme))
- Fxn (frataxin)
- Gdpd2 (glycerophosphodiester phosphodiesterase domain containing 2)
- Ggcx (gamma-glutamyl carboxylase)
- Ikbkb (inhibitor of nuclear factor kappa B kinase subunit beta)
- Lgmn (legumain)
- Masp1 (MBL associated serine protease 1)
- Masp2 (MBL associated serine protease 2)
- Mbtps1 (membrane-bound transcription factor peptidase, site 1)
- Mecom (MDS1 and EVI1 complex locus)
- Nlrp3 (NLR family, pyrin domain containing 3)
- Pam (peptidylglycine alpha-amidating monooxygenase)
- Tesc (tescalcin)
- Tmem260 (transmembrane protein 260)
- Tspan10 (tetraspanin 10)
- Tspan17 (tetraspanin 17)
- Yae1 (YAE1 maturation factor of ABCE1)

Genes annotated directly: involved in, IEA; IBA (6):
Arxes1, Arxes2, Lmf2, Spcs1, Spcs2, Spcs3

Genes annotated directly: involved in, IBA; IEA; ISO (6):
Gzma, Isca1, Naa10, Nfu1, Tspan33, Zng1a

Genes annotated directly: involved in, ISS; ISO (4):
- Cisd1 (CDGSH iron sulfur domain 1)
- Aip (AHR interacting HSP90 co-chaperone)
- Ubac1 (UBA domain containing 1)
- Rnf123 (ring finger protein 123)

Genes annotated directly: acts upstream of or within, ISO (9):
Snapin, Ero1b, Ero1a, Atp7b, Psen1, Prss37, Psen2, Serpinh1, Prdx4

Identifier: GO:0051604
Parent terms: is a protein metabolic process; part of gene expression
Child terms with annotated genes: protein folding (198); N-terminal protein amino acid acetylation (2); peptide pheromone maturation (1); peptidyl-hypusine biosynthetic process (2); protein lipoylation (5); attachment of GPI anchor to protein (5); protein processing (220); protein activation cascade (28); CAAX-box protein maturation (11); GPI anchor remodelling (4); GPI anchored protein biosynthesis (31)
